TG(20:3n6/22:5(4Z,7Z,10Z,13Z,16Z)/o-18:0)
Homo sapiens, Harmonizome dataset HMDB Metabolites of Enzymes

Link: http://www.hmdb.ca/metabolites/HMDB53928
Set type: metabolite
Association: protein-metabolite associations by manual literature curation
Measurement: association by literature curation

Genes (34):
APOA1 APOA4 APOA5 APOB APOC3 APOE CD36 CEL CES1 CETP CPT1A CPT1B CPT2 DGAT1 DGAT2 LIPA LIPC LIPE LIPF LIPG LPL MGLL MOGAT1 MOGAT2 MOGAT3
MTTP P4HB PLB1 PNLIP PNLIPRP1 PNLIPRP2 PNPLA3 PNPLA4 SLC27A1
